# Perianal Crohn's disease

Organism: Homo sapiens
Source: DisGeNET, all sources
Class: Disease or Syndrome

Score below 0.1, mostly text-mined (10):
- TNF (tumor necrosis factor)
- ALB (albumin)
- CCR5 (C-C motif chemokine receptor 5)
- FUT2 (fucosyltransferase 2 (H blood group))
- MST1 (macrophage stimulating 1)
- NRIP1 (nuclear receptor interacting protein 1)
- KIF3B (kinesin family member 3B)
- TRAF3IP2 (TRAF3 interacting protein 2)
- CRTC3 (CREB regulated transcription coactivator 3)
- JAZF1 (JAZF zinc finger 1)

UMLS: C0341395
